# larval ventral multidendritic neuron vdaB

Organism: Drosophila melanogaster
Source: Alliance of Genome Resources curated wild-type expression

Larval class IV multidendritic neuron with its soma in the ventral vdaA-D cluster, usually posterior to vdaA and anterior to vdaC and vdaD (Grueber et al., 2003; Orgogozo and Grueber, 2005; Veling et al., 2019). Its dendrites cover a ventral region of the body wall of its segment and do not overlap with the dendrites of the anterior ventral (vdaa) neuron (Grueber et al., 2002). Its axon fasciculates with the segmental nerve (Campos-Ortega and Hartenstein, 1997). Its axon terminals are found in a ventral region of the nociceptive neuropil (Li et al., 2019).

Genes expressed here (3):
- ppk (pickpocket): (third instar larval stage, in situ reporter) PMID:21338947
- Trim9 (Tripartite motif containing 9): (third instar larval stage, in situ reporter) PMID:21338947; (embryonic stage 15, immunohistochemistry) PMID:22084112
- ct (cut): (embryonic stage 16, immunohistochemistry) PMID:12654247

Further genes annotated to more specific terms (1):
kn

Identifier: FBbt:00002056
Synonyms: larval C4da V neuron; larval class IV dendritic arborization ventral neuron; vmd1a
Parent terms: is a larval segmental nerve sensory neuron; is a larval ventral cluster group multidendritic neuron; is a larval multidendritic class IV neuron
Child terms with annotated genes: abdominal ventral multidendritic neuron vdaB (2)
